Gene list: locomotor coordination variant WBPhenotype:0004017
Species: Caenorhabditis elegans
Database: WormEnrichr library Phenotypes WormBase 2018
Set type: genes associated with a phenotype

Genes (16):
- alh-6 (Aldehyde dehydrogenase domain-containing protein;L-glutamate gamma-semialdehyde dehydrogenase)
- avr-14 (Ig-like domain-containing protein;Neurotransmitter-gated ion-channel ligand-binding domain-containing protein)
- avr-15 (Ig-like domain-containing protein;Neurotransmitter-gated ion-channel transmembrane domain-containing protein)
- cat-1 (Major facilitator superfamily (MFS) profile domain-containing protein)
- coq-1 (All trans-polyprenyl-diphosphate synthase PDSS1)
- emc-1 (ER membrane protein complex subunit 1;WD_REPEATS_REGION domain-containing protein)
- emc-2 (ER membrane protein complex subunit 2)
- emc-6 (ER membrane protein complex subunit 6)
- F53H1.4 (PHD-type domain-containing protein)
- glc-1 (Glutamate-gated chloride channel alpha)
- nmr-1 (LITAF domain-containing protein)
- tba-9 (Tubulin alpha chain)
- tph-1 (Biopterin-dependent aromatic amino acid hydroxylase family profile domain-containing protein)
- unc-49 (Gamma-aminobutyric acid receptor subunit beta;Neur_chan_memb domain-containing protein;Neurotransmitter-gated ion-channel ligand-binding domain-containing protein;Neurotransmitter-gated ion-channel transmembrane domain-containing protein;uncharacterized protein)
- unc-7 (Innexin;Innexin unc-7)
- ZK1290.18 (ncRNA)
